# PMC9701038-13045 2022 1384 MOESM21 ESM.pdf-1-CDK2 CDK2

Organism: Homo sapiens
Source: Enrichr library Rummagene kinases
Set type: gene sets mined from supplementary tables of open-access papers
Resource: https://rummagene.com/

Genes (11):
- CCNB2 (cyclin B2)
- CDK16 (cyclin dependent kinase 16)
- CDK4 (cyclin dependent kinase 4)
- CDK5 (cyclin dependent kinase 5)
- CDK7 (cyclin dependent kinase 7)
- MCM2 (minichromosome maintenance complex component 2)
- MCM4 (minichromosome maintenance complex component 4)
- MCM5 (minichromosome maintenance complex component 5)
- MCM6 (minichromosome maintenance complex component 6)
- MCM7 (minichromosome maintenance complex component 7)
- MCM8 (minichromosome maintenance 8 homologous recombination repair factor)

Study: PMC9701038
